Organism: Homo sapiens
Source: GenCC gene-disease validity submissions

Genes (1):
- DES (desmin): definitive (semidominant, Ambry Genetics); strong (autosomal dominant, Labcorp Genetics (formerly Invitae)) PMID:10545598 PMID:12609507; strong (autosomal recessive, Labcorp Genetics (formerly Invitae)) PMID:969770 PMID:9736733; definitive (autosomal dominant, G2P) PMID:9736733 PMID:11073539; 3 more

Disease: myofibrillar myopathy 1
Identifier: MONDO:0011076
